OVARY
Homo sapiens, Enrichr library TISSUES Curated 2025

Set type: genes or proteins expressed in a tissue or cell type
Resource: https://tissues.jensenlab.org/Search

Genes (697):
A1BG, AAMDC, AAMP, ABHD10, ABHD17A, ACAA1, ACBD3, ACBD4, ACTG1, ACTR10, ACTR5, ACYP2, ADAM11, ADAMTS7, ADCK5, ADD3, ADPRHL1, AGA, AGBL5, AGMAT, AHSA1, AKT1, AKTIP, AMFR, ANAPC1,
ANAPC2, ANAPC7, ANGPT4, ANGPTL1, ANGPTL2, ANKH, ANXA5, APBA2, APLP1, APLP2, APOH, ARL2BP, ARL4C, ARL4D, ARMC9, ASCC1, ASIC1, ASPG, ATG12, ATG4A, ATG4D, ATL3, ATP1A2, ATP2A3, ATPAF2,
ATXN10, B4GALT3, BABAM1, BACE2, BBX, BCL2L10, BDH1, BDH2, BEX3, BIN2, BMP2K, BMPR1B, BOD1L1, BORCS5, BORCS6, BRMS1L, BTBD2, BTC, BTG3, BYSL, C1GALT1C1, C1QBP, CA2, CABYR, CANT1,
CAPZB, CBFA2T2, CBX1, CC2D1A, CCDC126, CCDC47, CCDC51, CCDC57, CCN5, CCNP, CD24, CD40, CD47, CD63, CD9, CDAN1, CDC20, CDCA5, CDK10, CDK2AP2, CERCAM, CETN2, CFAP184, CFAP410, CH25H,
CHAF1A, CHEK2, CHMP1B, CHMP7, CILP, CLIC4, CLPTM1L, CMTM6, COA6, COA8, COASY, COBLL1, COL6A1, COL6A2, COLEC11, COMMD1, COMP, COX4I1, COX7B, COX7C, CPEB1, CPLANE1, CPO, CRB3, CSAG2,
CSAG3, CSNK2A2, CSTF2, CTDP1, CTSF, CTSZ, CUL3, CXCL1, CYP19A1, CYYR1, DAB2, DCAF10, DCAF15, DCUN1D3, DDR1, DDX19B, DEAF1, DHRSX, DIRAS2, DNAH3, DNM2, DOCK7, DOK7, DPP9, DRD5,
EEF1AKMT4, EEF1AKMT4-ECE2, EEF1B2, EEF2, EFCC1, EGFL7, EGLN3, EIF2AK1, EIF4G3, EIF6, ELP2, ENO1, EPCAM, EPHB4, ERAL1, ERCC6L, ESPNL, ESR2, EVA1A, EVA1B, EXO5, EXOC3, EXT2, F11R, F2RL1,
FABP5, FAHD2B, FAM107A, FAM110A, FAM114A2, FAM161A, FAM181A, FAM185A, FAM234A, FAR1, FAXC, FAXDC2, FBLN7, FBXO11, FBXO17, FBXO8, FBXW5, FFAR3, FGF18, FGFBP1, FIGNL1, FKBPL, FLT1, FOLR2, FOXM1,
FRAS1, FSHR, FTH1, FYCO1, FZD2, GAK, GALM, GALNT14, GALNT15, GARIN5A, GATAD2A, GEMIN6, GET1, GET4, GJA4, GLT8D1, GMCL1, GNPDA1, GOLPH3L, GOLT1B, GPAT4, GPATCH4, GPHRA, GPN3, GPNMB,
GPR176, GPRASP2, GPRC5C, GRB7, GRN, GRTP1, GSTCD, GTF2I, GTF2IRD2B, GTF3C5, GUK1, H2AC25, H2BC21, H2BC4, HCCS, HDAC6, HEG1, HERC6, HES6, HIF3A, HMBOX1, HMGN1, HNRNPDL, HNRNPF, HNRNPH3,
HOOK2, HOXA1, HOXA11, HOXA5, HS2ST1, HSD11B1L, HSD11B2, HSD17B4, HSPA12B, HSPA6, HSPB1, HSPBAP1, HTRA3, HUWE1, HYAL3, HYI, ICE2, ID1, IFNAR1, IFT22, IFT38, IGDCC3, IGFBP2, IL1R2, IL4I1,
INTS11, INTS4, IQCB1, IRF9, ISY1-RAB43, ITFG2, ITGB1BP1, ITLN1, ITM2C, JUN, KANK2, KANSL2, KCMF1, KCNJ11, KCNMB3, KCTD11, KHDC1, KHSRP, KIAA1191, KIAA2013, KIF7, KIRREL1, KLK5, KLK8, KNSTRN,
KRI1, KRT4, KRT6A, LANCL2, LDHD, LEFTY2, LHCGR, LIMCH1, LIMK2, LIX1L, LONRF1, LOXL3, LPCAT4, LRRC61, LRTOMT, LSM11, LSM14B, LYPD1, LYPD6B, MACROH2A1, MAGOHB, MAGT1, MAL2, MAOA, MATN2,
MCTP1, MCUR1, MEDAG, MGA, MGARP, MICU1, MKS1, MLLT10, MMP1, MMP10, MMP16, MMP23B, MNMIP1, MOB1A, MPZL1, MRFAP1L1, MRGBP, MRPL24, MRPL37, MRPL4, MRPL43, MRPL45, MTFR2, MTG1, MTMR11,
MTMR9, MTUS1, MYL6B, MYO9A, MZT2A, N4BP3, NAA15, NAB1, NBR1, NCAM1, NCAPG2, NCF1, NCLN, NCS1, NDNF, NDST2, NDUFB10, NDUFB7, NDUFC2, NELFB, NETO2, NFATC4, NFKBID, NKD1, NLRC5,
NLRP5, NMU, NOC4L, NOL9, NOP2, NOTCH2NLB, NOX4, NPC2, NRK, NRM, NRROS, NSD2, NSUN6, NTF4, NUBP2, NUDT10, NUDT12, NUP188, OGFOD1, OLA1, OLIG3, OPN3, ORAI1, OSGIN1, OSR2,
OTULIN, OVCA2, OXTR, PABPN1L, PADI6, PAPLN, PARP14, PARPBP, PCID2, PCMTD1, PDCD6, PDCL, PDXK, PELI1, PEX19, PEX7, PGRMC1, PID1, PIGY, PITPNA, PKM, PKN3, PLEK2, PLEKHM2, PLLP,
PLPP2, PLXDC2, PLXNB2, PMAIP1, PMPCA, PNKP, PNMA2, PNRC2, POC1A, POFUT3, POLG2, POLR2K, POLR3C, POMZP3, POT1, PPA2, PPIF, PPP1R21, PPY, PRDM14, PRELID1, PRKCZ, PRNP, PRPF4, PRPF40B,
PSMA1, PSMA7, PSMD6, PSME3, PSME3IP1, PTBP1, PTCD1, PTCHD1, PTGER1, PTP4A2, PTPN23, PTTG1IP, PUF60, PXYLP1, PYGO2, PYURF, QARS1, RAB11FIP3, RAB13, RAB17, RAB25, RAB29, RAB3D, RACK1, RAN,
RASL12, RCE1, RCN1, REEP4, REM2, RHBDD2, RHBG, RHOF, RHOXF1, RIMKLB, RITA1, RLIM, RNASEH1, RND2, RNF114, RNF144A, RNF31, RNMT, ROBO2, ROBO4, ROGDI, RPL12, RPL14, RPL29, RPL3,
RPL34, RPL35A, RPL37, RPL41, RPL8, RPLP2, RPS14, RPS20, RPS3A, RPS5, RSPH1, RTN4, RXRA, RXYLT1, RYK, S100A2, SAMD1, SAMD10, SAMD4B, SBF1, SCFD2, SCOC, SCRN2, SDF2, SEMA5B,
SERGEF, SERPINA1, SERPING1, SERPINH1, SERTAD3, SFRP4, SGF29, SH2D4A, SH3RF1, SHKBP1, SHMT2, SIPA1L2, SIRAL2, SIRPG, SIVA1, SLC22A23, SLC25A26, SLC25A3, SLC2A4RG, SLC2A9, SLC30A2, SLC33A2, SLC35E1, SLC39A4, SLC61A1,
SLC67A2, SLC6A6, SLC7A5, SLC7A6OS, SLC9A9, SMAP1, SMC6, SMUG1, SMYD5, SNAP47, SOX18, SOX4, SPATC1L, SPHK1, SPINT2, SPON1, SPOUT1, SPRED2, SRD5A3, SRSF8, ST6GAL2, STAU2, STK40, STN1, STX7,
SUMF2, SUN1, SUSD4, SV2A, SVIP, SVOPL, SYNE1, SYNE2, SYNJ2BP, SYTL1, TALDO1, TAMALIN, TASP1, TBC1D10B, TBCA, TECR, TELO2, TFAP2C, TGFB1I1, TICAM1, TIMP1, TLL2, TM2D2, TM7SF2, TMEM100,
TMEM126A, TMEM127, TMEM147, TMEM179B, TMEM200B, TMEM208, TMEM231, TMEM234, TMEM237, TMEM25, TMEM254, TMEM38A, TMEM39B, TMEM41A, TMEM43, TMEM54, TMEM69, TMPRSS4, TNFRSF10A, TNFRSF10B, TNFSF13, TNPO3, TOMM5, TPGS1, TPRN,
TRABD, TRAPPC11, TRAPPC2, TRMT44, TRPT1, TSC22D1, TSPAN3, TSPAN6, TSR3, TTPAL, TVP23C-CDRT4, TXLNA, TXNDC12, TXNRD1, TYW2, UBE2D4, UBE2J2, UBE2Q2, UBE2R2, UBR2, UIMC1, UNC93A, UPK1B, UPP1, USF3,
USP18, USP20, VAT1, VMP1, VPS16, VPS37D, VPS72, VRTN, WDFY3, WDR13, WNT7A, WWP2, XBP1, YTHDF2, ZBED2, ZBTB49, ZDHHC16, ZDHHC20, ZFAND2B, ZFP36L1, ZFYVE19, ZFYVE26, ZFYVE28, ZKSCAN8, ZMPSTE24,
ZNF12, ZNF14, ZNF16, ZNF165, ZNF251, ZNF282, ZNF3, ZNF333, ZNF44, ZNF461, ZNF524, ZNF585B, ZNF627, ZNF768, ZNF77, ZNF843, ZNF875, ZNRD2, ZNRF2, ZP2, ZP3, ZP4
